indole-3-glycerol-phosphate synthase activity
Schizosaccharomyces pombe, Gene Ontology annotations

Catalysis of the reaction: 1-(2-carboxyphenylamino)-1-deoxy-D-ribulose 5-phosphate = 1-(indol-3-yl)glycerol 3-phosphate + CO2 + H2O.

Identifier: GO:0004425
Parent terms: is a carboxy-lyase activity
Aspect: molecular function
Evidence codes: IEA electronic annotation; IMP mutant phenotype

Genes annotated directly (1):
- trp1 (anthranilate synthase component II): enables, IMP PMID:24186364; IEA
